TIGD2 (Homo sapiens): relations recorded in curated interaction databases

TIGD2 interacts with H4C1 (BioGRID) [PMID 30804502]; H4C11 (BioGRID) [PMID 30804502]; H4C12 (BioGRID) [PMID 30804502]; H4C13 (BioGRID) [PMID 30804502]; H4C14 (BioGRID) [PMID 30804502]; H4C15 (BioGRID) [PMID 30804502]; H4C16 (BioGRID) [PMID 30804502]; H4C2 (BioGRID) [PMID 30804502]; H4C3 (BioGRID) [PMID 30804502]; H4C4 (BioGRID) [PMID 30804502]; H4C5 (BioGRID) [PMID 30804502]; H4C6 (BioGRID) [PMID 30804502]; H4C8 (BioGRID) [PMID 30804502]; H4C9 (BioGRID) [PMID 30804502]; JRKL (IntAct/BioGRID) [PMID 26496610]; PRKN (BioGRID) [PMID 35256949].